Organism: Homo sapiens
Source: Rat Genome Database disease ontology annotations
Evidence codes: EXP inferred from experiment; IAGP association of genotype and phenotype; IDA direct assay; IEP expression pattern; ISO sequence orthology

Genes annotated directly (27):
- COL1A1 (collagen type I alpha 1 chain): treatment, ISO PMID:21926544
- REG1A (regenerating family member 1 alpha): ISO PMID:12764608
- BAD (BCL2 associated agonist of cell death): severity, ISO PMID:22549003
- RNF2 (ring finger protein 2): IEP PMID:19585519
- JAG1 (jagged canonical Notch ligand 1): IEP PMID:17114010
- CTRC (chymotrypsin C): EXP from CTD PMID:18059268; IAGP from ClinVar PMID:18172691; IAGP from ClinVar PMID:25741868 | susceptibility, IAGP PMID:22427236
- CELP (carboxyl ester lipase pseudogene): EXP from CTD PMID:25774637
- BMI1 (BMI1 proto-oncogene, polycomb ring finger): IEP PMID:19585519; ISO PMID:19585519
- SPINK1 (serine peptidase inhibitor Kazal type 1): EXP from CTD PMID:18206817; IAGP from ClinVar; IAGP from ClinVar PMID:10691414; 4 more
- POLR3A (RNA polymerase III subunit A): IAGP from ClinVar PMID:25741868
- NGFR (nerve growth factor receptor): IEP PMID:12741461
- CA1 (carbonic anhydrase 1): IDA PMID:12806141
- IFNG (interferon gamma): disease progression, ISO PMID:11345142
- APOA4 (apolipoprotein A4): IEP PMID:11555832
- DLL1 (delta like canonical Notch ligand 1): IEP PMID:17114010
- REG3A (regenerating family member 3 alpha): ISO PMID:12764608 | treatment, ISO PMID:10505754
- PTHLH (parathyroid hormone like hormone): EXP from CTD PMID:25035110
- AGER (advanced glycosylation end-product specific receptor): IEP PMID:31870801
- DMD (dystrophin): IAGP from ClinVar PMID:16770791
- PRSS1 (serine protease 1): EXP from CTD PMID:18206817; IAGP PMID:22427236
- NGF (nerve growth factor): ISO PMID:16098667
- CPA1 (carboxypeptidase A1): EXP from CTD PMID:23955596
- CYGB (cytoglobin): ISO PMID:14647402
- CEL (carboxyl ester lipase): EXP from CTD PMID:25774637
- CFTR (CF transmembrane conductance regulator): EXP from CTD PMID:18206817; IAGP PMID:22427236; IAGP from ClinVar PMID:25741868
- PRSS2 (serine protease 2): EXP from CTD PMID:16699518
- CA2 (carbonic anhydrase 2): IDA PMID:12806141

Further genes annotated to more specific terms (14):
BMP15, CBS, CFTR-AS1, GLI1, HLA-DQB1, IL1B, LOC111674472, LOC111674475, NQO1, PTCH1, SAR1B, SMO, TGFB1, TRB

Disease: chronic pancreatitis
A pancreatitis that is characterized by long-term inflamation of the pancreas.
Identifier: DOID:0051065
Parent terms: is a pancreatitis
Child terms with annotated genes: autoimmune pancreatitis (2); Tropical Calcific Pancreatitis (1); Calcific Pancreatitis (2); Chronic Experimental Pancreatitis (8); Hereditary Pancreatitis (12)
